Active tuberculosis
Homo sapiens, Enrichr library DisGeNET

Set type: genes associated with a disease
Resource: https://www.disgenet.org

Genes (49):
CCL4 CCL4L1 CCL4L2 CCL5 CCR5 CD27 CD274 CDR3 CXCL8 CXCL9 CXCR4 DEFB104A DEFB104B DEFB4A DEFB4B DUSP3 ESAT FOXO3 FOXP3 HLA-DQB1 IFNA1 IFNA13 IFNG IL10 IL12B
IL15 IL17A IL1A IL1B IL2 IL2RA IL32 IL4 IRGM ISG20 KLF2 LOC107984148 MIR155HG MIR29A MIR582 NLRP3 PPIA RNF34 SIGLEC1 SOCS1 TLR2 TLR4 TLR8 TNF
